Compound: GABEXATE
Species: Homo sapiens
Database: Probes & Drugs

Targets (25):
- SLC22A2 (solute carrier family 22 member 2): cellular pActivity 6.05
- F2 (coagulation factor II, thrombin): inhibitor; biochemical pActivity 6.46
- F10 (coagulation factor X): biochemical pActivity 5.34
- PRSS1 (serine protease 1): inhibitor; covalent
- PLG (plasminogen): inhibitor; biochemical pActivity 5.76
- MEN1 (menin 1): biochemical pActivity 4.4
- SLC47A2 (solute carrier family 47 member 2): cellular pActivity 4.97
- TPSAB1 (tryptase alpha/beta 1): inhibitor; biochemical pActivity 8.47
- CYP2D6 (cytochrome P450 family 2 subfamily D member 6 (gene/pseudogene)): biochemical pActivity 5.6
- SLC47A1 (solute carrier family 47 member 1): cellular pActivity 6.3
- PLAU (plasminogen activator, urokinase): biochemical pActivity 6.37
- LEF: biochemical pActivity 4.9
- KCNH2 (potassium voltage-gated channel subfamily H member 2): biochemical pActivity 4.6
- KLK7 (kallikrein related peptidase 7): biochemical pActivity 4.62
- SLC6A3 (solute carrier family 6 member 3): biochemical pActivity 4.83
- CYP1A2 (cytochrome P450 family 1 subfamily A member 2): biochemical pActivity 4.85
- TMPRSS2 (transmembrane serine protease 2): biochemical pActivity 6.89
- CHRM2 (cholinergic receptor muscarinic 2): biochemical pActivity 5.83
- KLKB1 (kallikrein B1): inhibitor; biochemical pActivity 5.87
- AOC3 (amine oxidase copper containing 3): biochemical pActivity 4.57
- HPN (hepsin): cellular pActivity 6.42
- KMT2A (lysine methyltransferase 2A): biochemical pActivity 4.4
- SLC6A2 (solute carrier family 6 member 2): biochemical pActivity 5.04
- F12 (coagulation factor XII): biochemical pActivity 5.54
- PLAT (plasminogen activator, tissue type): biochemical pActivity 4.81
